Organism: Homo sapiens
Source: Enrichr library DisGeNET
Set type: genes associated with a disease
Resource: https://www.disgenet.org

Genes (10):
KMT2D DHCR7 HNF1B HOXA13 HOXD13 TBX18 DSTYK SLC26A1 PIGL KDM6A

Gene set: Obstruction of pelviureteric junction
